Relations of Homo sapiens LLCFC1 in MSigDB transcription factor motif sets, through Pathway Commons

LLCFC1 has its expression controlled by VDR.